Organism: Rattus norvegicus
Source: Gene Ontology annotations
Aspect: molecular function
Evidence codes: IBA biological aspect of ancestor; IEA electronic annotation; ISO sequence orthology; ISS sequence or structural similarity

Genes annotated directly (2):
- Ntmt1: enables, IEA; ISS; IBA; ISO
- Ntmt2: enables, ISS; IBA; IEA; ISO

GO term: N-terminal protein N-methyltransferase activity
Catalysis of the transfer of a methyl group from S-adenosyl-L-methionine (AdoMet) to the alpha-amino group of the N-terminal amino or imino acid residue of a protein substrate. For example, yeast Tae1p and mammalian family member METTL11A preferentially modify the N-terminal residue of substrates with the N-terminal sequence X-Pro-Lys, where X can be Pro, Ala, or Ser.
Identifier: GO:0071885
Parent terms: is a protein methyltransferase activity; is a S-adenosylmethionine-dependent methyltransferase activity
